# nuclear-transcribed mRNA catabolic process, 3'-5' exonucleolytic nonsense-mediated decay (GO:0070478)

Organism: Saccharomyces cerevisiae
Source: YeastEnrichr library GO Biological Process 2018
Set type: genes annotated to a Gene Ontology biological process

Genes (17):
NAM7, SKI6, UPF3, SKI2, RRP45, DIS3, SKI7, RRP42, SKI3, RRP40, SKI8, NMD2, CSL4, RRP43, RRP4, MTR3, RRP46
